ATPase inhibitor activity
Homo sapiens, Gene Ontology annotations

Binds to and stops, prevents or reduces an ATP hydrolysis activity.

Identifier: GO:0042030
Synonyms: adenosinetriphosphatase inhibitor
Parent terms: is a molecular function inhibitor activity
Aspect: molecular function
Evidence codes: IBA biological aspect of ancestor; IDA direct assay; IEA electronic annotation; IMP mutant phenotype; ISS sequence or structural similarity; TAS traceable author statement

Genes annotated directly (6):
- ATP5IF1 (ATP synthase inhibitory factor subunit 1): enables, IDA PMID:12110673; IDA PMID:15528193; TAS PMID:24005319; IEA; 2 more
- FNIP1 (folliculin interacting protein 1): enables, IDA PMID:27353360; IDA PMID:30699359; IBA
- FNIP2 (folliculin interacting protein 2): enables, IDA PMID:27353360; IBA
- HDAC6 (histone deacetylase 6): enables, IMP PMID:15916966
- PLN (phospholamban): enables, IDA PMID:19708671; IEA; ISS; IBA
- TSC1 (TSC complex subunit 1): enables, IDA (has input HSP90AA1) PMID:29127155
